Organism: Mus musculus
Source: MSigDB 2026.2.Mm, GO molecular function

Members (7):
- Ip6k1 (inositol hexaphosphate kinase 1)
- Ip6k2 (inositol hexaphosphate kinase 2)
- Ip6k3 (inositol hexaphosphate kinase 3)
- Itpka (inositol 1,4,5-trisphosphate 3-kinase A)
- Itpkc (inositol 1,4,5-trisphosphate 3-kinase C)
- Ppip5k1 (diphosphoinositol pentakisphosphate kinase 1)
- Ppip5k2 (diphosphoinositol pentakisphosphate kinase 2)

Gene list: GOMF_INOSITOL_HEXAKISPHOSPHATE_KINASE_ACTIVITY
inositol hexakisphosphate kinase activity
Exact source: GO:0000828
